Organism: Mus musculus
Source: miEAA, NPInter mature

microRNAs (11):
mmu-miR-141-3p, mmu-miR-183-5p, mmu-miR-200a-3p, mmu-miR-29b-3p, mmu-miR-29c-3p, mmu-miR-326-3p, mmu-miR-330-5p, mmu-miR-425-5p, mmu-miR-489-3p, mmu-miR-493-3p, mmu-miR-542-3p

microRNA set: NONMMUG026429
